regulation of Ras protein signal transduction
Homo sapiens, miEAA, miRPathDB GO Biological process mature

microRNAs (15):
hsa-miR-31-5p hsa-miR-199a-5p hsa-miR-126-3p hsa-miR-146a-5p hsa-miR-206 hsa-miR-497-5p hsa-miR-663a hsa-miR-200c-3p hsa-miR-139-5p hsa-miR-29a-3p hsa-miR-200b-3p hsa-miR-203a-3p hsa-miR-27a-3p hsa-miR-429 hsa-miR-1908-5p
